ZNF169
Homo sapiens, Enrichr library BioPlex 2017

Set type: proteins that physically interact with the named protein or belong to its complex
Resource: http://bioplex.hms.harvard.edu/

Genes (43):
CENPB, CLTCL1, HASPIN, HIC2, HNRNPR, LOC100507290, LRP1B, LTBP4, MRPS11, MRPS33, MRPS35, MRPS9, MTCL2, NAT10, PATZ1, RBAK, RPL26L1, RPS15, RPS3, SART3, SORL1, STAU2, STRBP, SYNCRIP, TPD52,
TRIM26, TRIM41, TWNK, ZBTB10, ZBTB24, ZFR, ZKSCAN8, ZNF121, ZNF184, ZNF316, ZNF324, ZNF445, ZNF45, ZNF629, ZNF689, ZNF92, ZSCAN25, ZYG11A
